microRNA set: zonula adherens (GO:0005915)
Species: Mus musculus
Database: miEAA, GO Annotations indirect mature

microRNAs (5):
- mmu-miR-149-5p
- mmu-miR-34b-5p
- mmu-miR-340-5p
- mmu-miR-124-3p
- mmu-miR-5101
